microRNA set: RIMKLA
Species: Homo sapiens
Database: miEAA, miRTarBase mature

microRNAs (9):
hsa-miR-221-5p, hsa-miR-593-5p, hsa-miR-6791-5p, hsa-miR-215-5p, hsa-miR-192-5p, hsa-miR-1306-5p, hsa-miR-4308, hsa-miR-4292, hsa-miR-8073
